# LGALS8

Organism: Homo sapiens
Source: Enrichr library huMAP
Set type: proteins that physically interact with the named protein or belong to its complex
Resource: http://proteincomplexes.org/

Genes (12):
- ATP13A3 (ATPase 13A3)
- SLC35A5 (solute carrier family 35 member A5)
- ADCY6 (adenylate cyclase 6)
- SLC36A1 (solute carrier family 36 member 1)
- PTPRJ (protein tyrosine phosphatase receptor type J)
- SLC1A1 (solute carrier family 1 member 1)
- SLC9A6 (solute carrier family 9 member A6)
- SLC17A5 (solute carrier family 17 member 5)
- CALCOCO2 (calcium binding and coiled-coil domain 2)
- ATG9A (autophagy related 9A)
- ABCC4 (ATP binding cassette subfamily C member 4 (PEL blood group))
- CLCN3 (Cl-/H+ antiporter 3)
